microRNA set: creatine kinase activity (GO:0004111)
Species: Homo sapiens
Database: miEAA, GO Annotations indirect mature

microRNAs (24):
- hsa-let-7a-5p
- hsa-let-7b-5p
- hsa-miR-103a-3p
- hsa-miR-107
- hsa-miR-1260b
- hsa-miR-141-3p
- hsa-miR-181a-5p
- hsa-miR-196b-5p
- hsa-miR-302c-5p
- hsa-miR-30d-5p
- hsa-miR-31-5p
- hsa-miR-320a-3p
- hsa-miR-324-5p
- hsa-miR-346
- hsa-miR-4294
- hsa-miR-451b
- hsa-miR-483-5p
- hsa-miR-520e-3p
- hsa-miR-551a
- hsa-miR-5687
- hsa-miR-744-5p
- hsa-miR-924
- hsa-miR-92a-3p
- hsa-miR-935
